intermediate stratum of PHyB-D
Mus musculus (genes given as human orthologs), Harmonizome dataset Allen Brain Atlas Adult Mouse Brain Tissue Gene Expression Profiles

Set type: tissue
Association: gene-tissue associations by differential expression of gene across tissues
Measurement: gene expression by in situ hybridization

High expression (347):
KRT34, LGALS2, FEZF1, ADRA2A, POLDIP3, TENT5A, HCRT, NR5A1, PMCH, NKAIN2, CHAF1A, BRD1, KIF17, SLC12A4, GPR62, C5, CCDC78, PIGL, ZBTB5, UCP1, GRAMD1A, NENF, CSN2, SETDB2, DCAF12,
SLC1A4, NUBPL, CLDN12, PHOSPHO2, LCN8, AMHR2, KIF16B, SLC25A38, NAGS, ZFR, UGT1A4, NAPEPLD, ZNF112, RPN2, PCTP, LY96, SPON2, ESYT3, GTF3C2, SEMA4F, PCYOX1, N4BP1, QRFP, CAMSAP1, DAXX,
ZC2HC1B, ASCL2, XPC, LARS2, C1orf146, CMTR1, GPR35, RALB, NR0B1, PKP3, RD3, ZMYM5, CPLANE1, ZNF519, TACR3, EXOC7, COLEC11, CUTC, OR56A3, BPI, IL17F, OS9, AAMP, CRYBG2, GALNS,
GNAI2, IL27RA, GSTZ1, TYR, C4orf33, TRO, RAB27B, ABCC9, DCLRE1B, SYPL2, ZNF202, PCCA, TMEM183A, TXNDC17, RAD51B, CNPY3, MESD, NIPAL4, NFKB2, PITHD1, LRRC58, CLCF1, RRM2B, ASB4, ATP8A1,
TMX1, ADAMTS1, DES, GAL, GABRP, GASK1A, COPG1, PLA2G1B, MCFD2, TTLL8, LRRC72, SLC30A5, PGRMC1, RPL3L, BAG2, FBXO17, ZHX1, BCAP29, ATOH1, SELP, GPR50, ETS2, FBXO10, PEG10, MSRB2,
SSR1, C3AR1, SPTLC3, NIT2, TMED10, STK25, CCL24, SAMSN1, ALK, CNPY4, RPS26, TOP3A, TMEM179, PGAP1, GUCD1, GALR1, EXOSC7, WEE2, NDFIP1, ADGRG6, ARMC3, MTTP, CEP68, LDOC1, BSPRY,
PI15, NMRK1, RBM27, DDX55, CTXN2, GLO1, ORMDL3, MORN1, NTAN1, CHRM5, BMPER, PCSK1, KIFAP3, TUBAL3, PAM, ERP29, PEBP4, AHCY, LIN28B, PRPSAP2, VAT1, PRMT1, RPS15, PRRT4, BRWD1,
ITGA10, DUSP19, TGM5, NGB, SULT2B1, DNAJC16, PDIA6, ANKS6, MYG1, MBD6, SOX11, OTX1, ANKRD2, MKNK1, GTF2H2, EPO, HSPA13, ANAPC5, AMY2B, NOPCHAP1, GALNT2, IL36A, LOC728392, GGA2, COL22A1,
GPS1, FAM53A, KMT5C, TMBIM6, CCDC138, ISL2, WFDC5, NR2C1, TOX4, RPS25, GAN, PCBD1, CD8B, GART, OR5AR1, PLAGL1, SSR4, SCN7A, FOXB1, SLC24A1, ELL3, UCK2, DOCK6, SENP7, MBOAT7,
L3MBTL1, PFDN5, IDH1, OSTC, FGFR3, DDOST, MAIP1, ZFYVE27, GPX3, VPS11, STARD3NL, FXYD6, B4GALT4, CCDC116, CDHR2, FRMPD2, CWC25, TGFBR1, DNAJB8, ORMDL1, FOXM1, PODXL2, AURKC, CCT7, PNMA8B,
TSPAN12, BCAM, RCCD1, DONSON, URI1, CPSF4, USP29, NNAT, ITIH3, HDC, VSIG8, CBX5, WSB1, PDIA2, PNMA3, GHRHR, EFCAB9, CLEC1B, TRHR, CRYBA2, RS1, BPIFB1, LIN9, CISH, BEX4,
CENPN, IRF8, LRRN4CL, CDH4, EEF1G, SAMHD1, SMARCA5, COG2, SETD1A, RIPK2, DNTTIP1, MMRN1, TEAD2, PRSS50, TAOK2, USP11, XPO6, NSG2, NUCB2, ECEL1, CDC7, RHBDD2, SHD, MRGPRE, COL6A6,
RFC5, SPEM2, BTBD7, TOMM20, ATP13A4, USP34, GPR149, C22orf23, RRP7A, PACC1, AKAP8L, RBL1, RAB5A, CD200, REXO2, GPR101, TMPRSS7, ADCK5, ART5, SLC35F5, TUBG2, SYT5, YDJC, BSX, MINAR2,
NTPCR, DCXR, FAH, EIF4E3, SLC49A4, RFTN1, FNIP2, STARD6, MOSMO, CREB3L3, GPLD1, HAP1, GTF2A1L, TLR9, TBXT, MARCO, ZCCHC3, ZNF25, PLOD2, MARS1, ASB9, ITIH1

Low expression (375):
GRAMD2A, DEPDC1B, LRRC8B, PPARGC1B, TAF5L, ISG20L2, ZNF438, PRKD2, NUDT22, OCA2, SPPL2C, DGKZ, ALOXE3, LRP4, GPKOW, CCNA1, KRT35, PLGRKT, DPPA2, GIMAP1-GIMAP5, ZNF274, KCNK6, ZSCAN30, GPBAR1, GTSF1L,
ABHD6, POLL, EPHA2, TBXA2R, SPACA9, TMED6, TPCN1, S100A3, NEDD1, SCTR, KCNMB2, TWIST1, KIF9, LSM14B, OTC, KCNS2, TMED5, ZFP37, COL4A6, TRIML1, SPRY3, CNEP1R1, PEDS1, PKD1L3, BZW2,
H3C8, POP7, SLC5A6, ZFP62, MFRP, CFAP299, HIF1AN, ATAD2, ASB11, VWA3B, RBAK, PRPS2, ACTR6, ANKRD12, PEX10, UBTD2, PALS2, LRCH4, C16orf46, CFL2, DLGAP3, VPS36, HAL, MTRF1L, STK10,
DUSP12, CFL1, SNIP1, LRRIQ3, GPR151, PIGO, TGM4, RAPGEF6, NUP210L, YAE1, ITGA9, LBR, EEF1AKMT2, GPCPD1, VSIG10, PHEX, FBXL15, RAB7A, KLF11, TNS4, INIP, ZNF800, NFATC4, GAPDH, PTCD3,
FAR2, UNC50, WRN, TPPP2, SUCNR1, SGMS2, TP53INP2, E2F8, CLDN14, SLC37A4, SLC38A9, GPR18, MLLT10, MXD1, CD207, SPATA25, MCHR1, FBXL14, IL17A, TMEM256, ERICH1, BDKRB2, PTPRE, ZNF770, SCUBE1,
PRRG2, FOXRED2, ATP2C1, COPS9, IL1RAPL2, SNX17, SKP2, DHX38, OSM, MEX3C, GID4, FOXK1, MAN1C1, C8B, EPC1, TERF2, TTC9, EPHX4, EQTN, SELENOI, PTPRS, HARBI1, RNF182, SLC35E2B, IFNK,
AIFM1, FBXW7, UBE2W, TRIM8, UMODL1, TOMM40, ARHGEF37, BNIP1, SCN3A, MYRFL, CHST14, ZKSCAN5, RUMY1, KHDC4, HOXD3, RABEP1, PURB, SUPV3L1, KLHL6, CAPN1, POLR2G, ERBIN, UPK1A, USP44, HPS4,
ACBD5, PTER, SH2D4A, PRADC1, PCCB, SMAD6, KLF12, ITGB1BP2, HKDC1, PPP2R1B, PRR29, PDE6C, BOLA1, ADORA1, GAB3, KRT79, CYP2U1, PTPRU, NPLOC4, NCBP1, POLRMT, GCFC2, PCDHA6, LATS2, CAMK1D,
MYSM1, MBLAC2, SPECC1, USF3, GLCCI1, CHST9, LZTS2, RBMX, BMPR1B, KPNA2, RAB33B, CCL3L3, C3orf18, PCGF3, RHOBTB1, CYP2C18, ZDHHC3, TMEM216, FAM171A2, PATJ, CPAP, ZNF804A, LPP, GINS3, ADGRA2,
MYO5C, NAALADL2, AMPD1, VRK1, CSTF1, KCTD17, TICAM2, ZDHHC8, PIGB, CCNY, CHLSN, MYF5, PGBD1, ZBTB42, GXYLT2, RILP, CBLB, TRIM16, ANKLE1, TMEM135, RBPJ, NOD2, TLCD3A, HDX, BRSK2,
ST3GAL6, CRYBG3, GFOD1, SRARP, IFT70B, DDX4, ZDHHC21, CKLF, TMEM220, PDCD1LG2, NEK3, GLT1D1, RNF4, PIH1D1, PPIG, BAG5, AREL1, STARD8, DHX16, LSR, CYP2R1, UBE2D1, CCNE1, KLHL40, TBC1D9,
FOXI2, FCAMR, KLF8, LIN28A, STAR, MYBPHL, NOL10, RAPGEF2, COQ3, TRIM33, JMJD6, CACNB4, MANEA, ICE2, PTRH1, PLEKHG5, COL5A1, CCDC110, IFT46, RGS7BP, ADGRG3, MRO, C17orf67, ERRFI1, MMP24,
MFAP3L, EXOC2, SAXO2, LRRTM3, AWAT2, BSN, CCDC126, GMPPB, ARL4D, PPP1R3D, TAF3, LCN10, CFAP53, ZNF317, FSTL1, AMBP, PLEKHA5, HEATR3, PTCHD3, NFIB, P3H2, KIF1C, MAP3K13, KDM5C, ZFAND1,
HES2, SLC22A25, UBE2G1, ATG4C, GPATCH1, GRXCR1, IFT88, C6orf120, BRCC3, SNAP23, ARHGAP42, GNAL, CD84, ADCY1, ARID5A, SUPT4H1, TKTL2, SNX31, OR6A2, TTC9B, EXOC4, KLHDC7A, TCF12, CCNO, GPRIN3,
SNTB2, CFAP57, AOC3, TADA1, SACK1C, ALG1, LGI2, TTC28, PRRT3, SOAT1, FIRRM, PIP5K1C, RAD52, KRTAP15-1, NRIP3, OR52I2, EIF1AY, GSAP, CSNK1G3, ZBTB45, AHDC1, PDCD10, PRKAG1, ST8SIA5, SHPK
